# Intimal Sarcoma

Organism: Homo sapiens
Source: Harmonizome dataset DisGeNET Gene-Disease Associations
Set type: disease
Association: gene-disease associations curated from genetic association studies
Measurement: genetic association by data aggregation from genome-wide association and other genetic association studies

Genes (7):
- CDK4 (cyclin dependent kinase 4)
- EGFR (epidermal growth factor receptor)
- LOC102724428 (salt inducible kinase 1B (putative))
- MDM2 (MDM2 proto-oncogene)
- PDGFRA (platelet derived growth factor receptor alpha)
- PDGFRB (platelet derived growth factor receptor beta)
- SIK1 (salt inducible kinase 1)

Link: https://www.disgenet.org/browser/0/1/0/C1708550
